# regulation of G2/M transition of mitotic cell cycle

Organism: Homo sapiens
Source: Gene Ontology annotations
Aspect: biological process
Evidence codes: IBA biological aspect of ancestor; IDA direct assay; IEA electronic annotation; IMP mutant phenotype; TAS traceable author statement

Any signaling pathway that modulates the activity of a cell cycle cyclin-dependent protein kinase to modulate the switch from G2 phase to M phase of the mitotic cell cycle.

Genes annotated directly (8):
- AURKA (aurora kinase A): involved in, TAS
- CDKN1A (cyclin dependent kinase inhibitor 1A): involved in, IMP PMID:17553787
- CENPF (centromere protein F): involved in, IMP PMID:12154071; IMP PMID:7651420; IBA
- KCNH5 (potassium voltage-gated channel subfamily H member 5): acts upstream of or within, IDA PMID:22855790
- KIF14 (kinesin family member 14): involved in, IMP PMID:24854087
- MARK3 (microtubule affinity regulating kinase 3): involved in, IDA PMID:9543386
- VPS4A (vacuolar protein sorting 4 homolog A): involved in, IEA
- VPS4B (vacuolar protein sorting 4 homolog B): involved in, IEA

Further genes annotated to more specific terms (87):
ABRAXAS1, ATM, ATR, AURKB, AVEN, BABAM1, BABAM2, BARD1, BLM, BRCA1, BRCC3, BRD4, BRSK1, CCNB1, CCND1, CDC14B, CDC25A, CDC25B, CDC25C, CDC7, CDK1, CDK4, CDK5RAP3, CHEK1, CHFR,
CHMP4C, CLSPN, DBF4, DBF4B, DONSON, DTL, ETAA1, FBXO5, FHL1, FOXN3, FZR1, GPR132, GTPBP4, HEXIM2, HUS1, HUS1B, IER3, INIP, INTS3, MBTPS1, MIIP, MIR195, MIR19B1, MRE11, MRNIP,
NABP1, NABP2, NAE1, NBN, NOP53, PABIR1, PDIK1L, PHOX2B, PIM1, PINX1, PKMYT1, PLK1, RAB11A, RAD17, RAD21, RAD50, RAD51B, RAD51C, RBBP8, RCC2, RFPL1, RINT1, RRM1, RRM2B, SMARCD3,
STK35, STOX1, TAOK1, TAOK2, TAOK3, TICRR, TOPBP1, TRIM39, UIMC1, WEE1, ZFYVE19, ZNF830

Identifier: GO:0010389
Synonyms: regulation of mitotic entry
Parent terms: is a regulation of mitotic cell cycle phase transition; is a regulation of cell cycle G2/M phase transition
Regulates: regulates G2/M transition of mitotic cell cycle
Child terms with annotated genes: positive regulation of G2/M transition of mitotic cell cycle (23); negative regulation of G2/M transition of mitotic cell cycle (70)
